# collagen type X trimer

Organism: Homo sapiens
Source: Gene Ontology annotations
Aspect: cellular component
Evidence codes: IBA biological aspect of ancestor; IPI physical interaction

A collagen homotrimer of alpha1(X) chains; type X collagen triple helices form hexagonal networks (sheets).

Genes annotated directly (1):
- COL10A1 (collagen type X alpha 1 chain): part of, IPI PMID:11839302; IBA

Identifier: GO:0005599
Parent terms: is a network-forming collagen trimer; part of hexagonal collagen network
